Transcription factor: CDX2 (caudal type homeobox 2)
Species: Homo sapiens
Database: ChEA3 tissue library, hematopoietic
Content: genes co-expressed with the factor in samples of this tissue

Co-expressed genes (300):
RPRM, PODXL, ACTC1, HAND1, SALL1, PRTG, CST1, CST2, SP6, LIN28A, HAPLN1, EVX1, SLCO2A1, FBN2, BAMBI, CLDN6, SHISA6, SOX17, PEG10, ITLN2, CCKBR, LRRN1, FLRT3, DIO3, COL11A1,
KRT8, SFRP2, COL4A6, SP5, COL26A1, BMP4, FTH1P2, SYTL5, NKX1-2, APLNR, OR7E101P, TENM3, KRT18, IRS4, FREM2, GPRC5B, MYL7, SLC39A2, SHISA3, GJA1, MATN3, RSPO2, CST4, CFC1B, ISM1,
NES, ZIC3, FTH1P15, LHX1, KRT16P1, ANO4, KRT16P2, LYPD6, SPRY4, CAMSAP3, CACNA2D2, ALPK3, TEAD2, EMX1, PRR9, PITX2, GLI3, CFC1, OR5H5P, GATA4, KRT16P3, ARHGAP40, TRABD2B, NTS, ANKRD1,
GPR37, TBXT, FLT1, FGF19, TUBB2B, RSPO3, ART5, SMTNL2, VSTM2B, FBLN2, LIN28B, GPC4, SIPA1L2, KIF1A, VANGL2, WLS, DAB2IP, IGF2BP1, MMP15, CGNL1, RP11-40A7.2, KLHL4, FSCN1, GSTA2, MAGEB17,
EFS, OTX2, GATA6, COL18A1, MSX2, FBN3, CTA-125H2.3, RAB15, RCOR2, MCHR1, RP11-359E7.3, KB-1269D1.8, PRIMA1, PALM3, CDH2, MYO3A, AFDN, FIGNL2, RP11-746P2.3, LAMA1, DAG1, PMP22, SLC7A3, ADAMTS12, SOX9,
MDK, KITLG, KDR, SALL3, COL4A1, HEY2, C2CD4C, RBM24, KRT8P36, SLC7A8, NXPH2, PGBD4P1, PTPRU, ADGRL2, CDH11, CALCR, SERPINH1, COL2A1, PWWP3B, LGR4, BMP2, CNTNAP2, GJA5, HAS2, FRAS1,
EMILIN3, ITGAV, SOX14, CTD-2537I9.19, POU5F1, NLGN4X, ARHGEF16, RHOBTB3, SMAD6, TRAV41, FBXL7, NUAK1, COL5A2, CD276, FIBIN, BMPER, SMARCA1, TEAD1, SEPTIN10, HCN4, DGKK, DOK4, TMEM88, BMP10, COL5A1,
P3H2, LINGO1, DSP, SCD, EEF1A2, DISP3, DUSP9, OR7E103P, MAP1B, SC5D, ITGB1, OLFM2, KCNS3, GSTM3P1, GABRA5, NALF2, UBE2SP1, NKX6-1, NLGN2, ADORA1, SOX2, AMOTL2, FZD7, PCDHA12, MARCKSL1,
HOXC13, GPC3, EFNA2, EPHA2, GRID2, ST6GALNAC3, GOLGA2P7, PCDH7, DMRTA2, NKX2-2, COL4A2, GNG13, OR7E105P, DBN1, PACSIN3, ELOVL2, LPCAT1, EPS8L2, VWA1, CRIPTO, NRK, CRB2, ALG1L7P, FERMT2, PCDHGB7,
SMIM10L2A, PLCG1, FLNC, EPB41L2, E2F6P1, PCDHB5, IGSF3, PRSS35, SH3PXD2B, LEFTY2, GBX1, TFAP2A, AC007325.2, FBLN1, PFN2, SEMA6A, GLRA4, FBXO2, CAP2, RP11-266L9.3, PCDHGC4, CLDN34, PDPN, PKM, ZNF423,
CYP26A1, CRABP2, SYT6, TNNC1, LRIG3, OR52A1, ZIC2, ADRA2C, B4GALNT3, SMIM10L2B, TRAV34, PCDHA11, EFNB2, DLG5, SP8, PTPRG, TBL1Y, TNC, FGF10, TUBB2A, PTMS, PDIA3, FAM184A, NRP2, TGFB2,
HSP90B1, NAP1L1P1, RASSF10, RP11-928F19.3, PDIA4, TRPA1, SLC2A3, MSANTD3-TMEFF1, PGRMC1, PCDH10, GPR143YP, CACNG7, HSPB8, PERP, KIRREL2, PRAG1, PCGF2, CDC42BPB, APP, MACROH2A2, RBPMS2, NACC1, GPC6, SPINDOC, ACE2
